Organism: Saccharomyces cerevisiae
Source: YeastCyc, ConsensusPathDB

Genes (20):
PYK2 PFK2 ERR3 YOR283W DET1 TPI1 FBA1 GPM3 PGI1 GPM2 CDC19 TDH1 ERR1 TDH2 TDH3 PFK1 ENO1 ENO2 PGK1 ERR2

Pathway: glycolysis
